Organism: Homo sapiens
Source: Blood transcription modules (Li and others, 2014)

Genes (17):
ABHD17A, ACAP1, CLPTM1, CNOT3, CORO1A, DGKZ, GNAI2, GNB2, HGS, LTBP3, NBEAL2, NR1H2, NRBP1, POR, PPP2R1A, RHOG, UBE2M

Module: KLF12 targets network (M32.3)
